striated muscle myosin thick filament assembly
Drosophila melanogaster, Gene Ontology annotations

The aggregation, arrangement and bonding together of proteins to form the myosin-based thick filaments of myofibrils in striated muscle.

Identifier: GO:0071688
Parent terms: is a cellular component assembly involved in morphogenesis; is a myosin filament assembly; part of myofibril assembly
Aspect: biological process
Evidence codes: IDA direct assay; IMP mutant phenotype

Genes annotated directly (1):
- fln (flightin): involved in, IMP PMID:11134077; IDA PMID:19917296
